# ROCIVERINE

Organism: Homo sapiens
Source: Probes & Drugs

Targets (5):
- CHRM1 (cholinergic receptor muscarinic 1): antagonist
- CHRM2 (cholinergic receptor muscarinic 2): antagonist
- CHRM3 (cholinergic receptor muscarinic 3): antagonist
- CHRM4 (cholinergic receptor muscarinic 4): antagonist
- CHRM5 (cholinergic receptor muscarinic 5): antagonist
